Organism: Homo sapiens
Source: Enrichr library Rummagene transcription factors
Set type: gene sets mined from supplementary tables of open-access papers
Resource: https://rummagene.com/

Genes (38):
ASCL1, BUB1, BUB1B, CALM3, CCDC34, CDC25B, CDCA2, CEP55, CEP70, CKAP5, DBF4, DEPDC1, DTYMK, ECT2, GAS2L3, HJURP, HSP90B1, HSP90B2P, KIF11, KIF14, KIF15, KIF20A, KIF2C, KIF4A, KIF4B,
LMNB1, LSM5, NCAPD2, NCAPG, NMU, PLK1, PSRC1, RAD21, RTKN2, SPC25, TACC3, TROAP, TTK

Gene set: PMC9052432-szac008 Suppl Supplementary Table s4.docx-18-MXD3 MXD3
Study: PMC9052432
